Relations of Homo sapiens TNMD in curated interaction databases, through Pathway Commons

TNMD interacts with AMIGO1 (IntAct/BioGRID) [PMID 32296183]; ARL13B (IntAct/BioGRID) [PMID 32296183]; BCL2L13 (IntAct/BioGRID) [PMID 32296183]; BNIP3 (IntAct/BioGRID) [PMID 32296183]; BNIP3L (IntAct/BioGRID) [PMID 32296183]; CALR (IntAct) [PMID 32814053]; CD33 (IntAct/BioGRID) [PMID 32296183]; CREB3L1 (IntAct/BioGRID) [PMID 32296183]; DLST (IntAct) [PMID 32814053]; FAM209A (IntAct/BioGRID) [PMID 32296183]; FCGR1A (IntAct/BioGRID) [PMID 32296183]; GGT6 (IntAct/BioGRID) [PMID 32296183]; H1-4 (IntAct/BioGRID) [PMID 30021884]; HHLA2 (IntAct/BioGRID) [PMID 32296183]; KIR2DS2 (BioGRID) [PMID 32296183]; KIR3DL3 (IntAct/BioGRID) [PMID 32296183]; LMNA (BioGRID) [PMID 24623722]; MYG1 (IntAct/BioGRID) [PMID 32296183]; NEK7 (IntAct) [PMID 32814053]; SPAG4 (IntAct/BioGRID) [PMID 32296183]; TMEM106A (IntAct/BioGRID) [PMID 32296183]; TMEM79 (IntAct/BioGRID) [PMID 25416956, 31515488, 32296183].